GATA2 20887958 CHIPSEQ HPC7 MOUSE
Mus musculus (genes given as human orthologs), ChEA3, literature ChIP-seq library

Content: genes bound by the factor in one published ChIP-seq study

Putative targets (1449):
AARS2 ABAT ABCC1 ABCE1 ABCG1 ABCG2 ABCG4 ABCG5 ABHD2 ABLIM3 ABO ACAP3 ACBD3 ACCSL ACHE ACOD1 ACOT4 ACOX2 ACSF3 ACSM5 ADAM18 ADAM23 ADAMTS4 ADAMTS5 ADAMTSL2
ADAMTSL5 ADAP1 ADAT1 ADD3 ADGRA1 ADGRE1 ADGRE4P ADGRG1 ADGRG3 ADGRL1 ADM2 ADPGK ADPRHL1 ADRA2A ADSS1 AFF4 AGPS AIP AIRN AKAP3 AKAP5 AKAP8L ALAD ALDH16A1 ALDH1L1
ALDH7A1 ALG5 ALKBH2 ALOX5AP ALPK3 AMMECR1L AMZ1 AMZ2 ANGEL2 ANK1 ANKMY2 ANKRD13A ANKRD27 ANKRD36 ANKRD49 ANKRD61 ANKRD9 ANP32B ANTXR2 AP1M1 AP3B1 APOE APOL6 AQP7 ARAP1
ARAP3 ARF3 ARHGAP15 ARHGAP18 ARHGAP23 ARHGAP27 ARHGAP28 ARHGDIB ARHGEF16 ARHGEF7 ARL6IP5 ARL9 ARMC9 ARPC2 ARPP21 ARRB1 ARRDC5 ARSA ART4 ARV1 ASB1 ASB17 ASIC1 ASIC4 ATAD5
ATF3 ATF6 ATF7 ATL2 ATP10A ATP13A1 ATP13A2 ATP1A2 ATP1A3 ATP1B1 ATP1B3 ATP2A3 ATP6V0A2 ATP8A2 ATXN7 AUH AXIN1 B3GALT5 B3GALT6 B3GNT2 B9D2 BAHCC1 BAK1 BANP BARHL2
BASP1 BBX BCAS1 BCDIN3D BCL2L1 BCL3 BCL9 BCO1 BEGAIN BEST1 BFSP1 BIN3 BLM BMAL2 BMP8A BMS1 BNC1 BOK BRCA1 BRD2 BRF2 BRINP1 BRMS1L BST2 BTBD16
BTBD17 BTBD9 BTG2 BTNL9 BYSL C1QA C2 C3AR1 CAB39 CABLES2 CABP7 CACNA1S CAGE1 CALCOCO1 CALR CALR3 CAMK1 CAMKV CAMSAP2 CAND2 CANX CAPZA2 CARD14 CARS1 CARS2
CASP9 CATSPERD CBFA2T3 CBX2 CCDC12 CCDC158 CCDC27 CCDC50 CCDC74A CCDC9 CCDC93 CCL1 CCL17 CCL5 CCL7 CCND3 CCNF CCR3 CCR7 CCRL2 CCT6B CCT8 CD164 CD164L2 CD19
CD244 CD274 CD28 CD300LF CD34 CD4 CD48 CD63 CD81 CD84 CDAN1 CDC123 CDC14A CDC26 CDC37 CDC42EP1 CDC42EP2 CDC50B CDC5L CDCP2 CDH5 CDHR4 CDK15 CDK18 CDKN1A
CDKN1B CDKN2D CEBPE CELA1 CELF5 CENPN CENPU CEP170 CEP68 CEP70 CEP89 CERCAM CERS2 CERS6 CFAP263 CFAP45 CGRRF1 CHAC1 CHD1L CHD9 CHEK1 CHEK2 CHMP4C CHMP6 CHRDL2
CHRNA4 CHST10 CIC CILK1 CISH CIZ1 CLDN14 CLDN7 CLEC16A CLEC1A CLEC4D CLEC4G CLIC1 CLIC4 CLINT1 CMAHP CMAS CMTM8 CNKSR1 CNN2 CNNM2 COG1 COG6 COL19A1 COL5A1
COLQ COPS4 COPZ1 CORO2B COTL1 COX19 COX5B CPB1 CPNE5 CPNE7 CRADD CRB1 CRB2 CRB3 CREB3 CREB3L1 CREBBP CREG1 CREG2 CRYAA CRYBG1 CRYGN CSF2RB CSF2RBP1 CTDSP1
CTR9 CTSS CUEDC1 CWC27 CX3CR1 CXCL5 CXCR2 CXXC5 CYP4X1 CYTH2 DAB2IP DAD1 DAPK1 DARS2 DBNL DCAF6 DCAKD DCPS DCTN6 DCUN1D2 DDC DDHD2 DDIT4 DDR1 DDX18
DDX19A DDX39A DEF6 DEF8 DEGS1 DENND2C DEPDC1B DEUP1 DGKD DGKQ DHRS3 DIMT1 DIRAS1 DKKL1 DLD DLGAP1 DLK1 DLL1 DLL4 DLX4 DNAJA3 DNAJB2 DNAJB8 DNAJC11 DNAJC16
DNAJC28 DNASE1 DNM3OS DNTT DOCK5 DOCK8 DOHH DOK2 DPEP3 DPP9 DRC11 DRC4 DSP DSPP DSTN DTX2 DTYMK DUSP1 DUSP12 DUSP2 DUSP29 DUSP4 DUSP5 DYM DYRK3
E2F1 E2F2 EAF1 EDEM1 EDEM3 EEF1AKMT2 EEIG2 EFCC1 EFNB2 EGFL7 EGLN3 EGR2 EHBP1 EHD2 EIF4H EIF5B ELK1 ELL2 ELMO1 ELMOD2 ELOVL3 EML1 EMP1 ENG ENPP5
ENTPD3 ENTREP3 EPB41L2 EPGN EPHA1 EPHB2 ERBB2 ERMN ERRFI1 ESRRB ESYT1 ETFB ETHE1 ETNK1 ETS2 ETV3 EYA2 EZH1 F11R F2R F2RL2 F2RL3 F3 FABP12 FADS1
FAM107B FAM110A FAM117A FAM181B FAM20B FANCC FASTKD2 FBL FBLN1 FBP1 FBXL2 FBXO10 FBXO36 FBXW8 FCGR3A FCMR FES FFAR2 FFAR3 FGF7 FHL2 FILIP1 FKBP15 FKBP1A FKBP3
FKBP5 FNBP1 FNBP1L FNDC5 FNDC8 FOXA1 FOXC2 FOXD4 FOXS1 FPGS FRAS1 FRMD8 FSTL1 FURIN FUT4 FZD2 FZD3 FZD4 FZD7 FZD9 GAB1 GABPB1 GABPB2 GALNT18 GALNT2
GAREM2 GARIN1B GARIN4 GART GAS2 GASK1A GATA1 GATA2 GBX1 GCG GCHFR GCNT2 GCNT4 GEMIN8 GFI1B GFOD1 GFPT1 GFRA1 GGCT GGT1 GGTA1P GHRL GIMAP6 GIN1 GLIPR2
GLO1 GLP1R GLYAT GLYCTK GMEB1 GMFG GNA11 GNAQ GNAZ GNB2 GNL2 GNPTAB GORAB GP1BA GP9 GPA33 GPAT3 GPATCH8 GPLD1 GPN3 GPNMB GPR108 GPR132 GPR137B GPR171
GPR174 GPR183 GPR25 GPR45 GPR65 GRAMD4 GRAP2 GRB10 GRB2 GRHL2 GRHPR GRIK1 GRIP2 GRK1 GRM4 GRM6 GRP GSN GSTT1 GTF2B GTF2H4 GTF2IRD2 GUCY2C H1-4 H1-5
H2BC6 H2BP2 HAAO HACE1 HAGH HAP1 HAVCR2 HBQ1 HCFC2 HCST HDGF HEG1 HES1 HES2 HEXA HEXIM2 HGFAC HHEX HIF3A HINT1 HIVEP1 HJURP HLX HM13 HMGA2
HMGN1 HMGXB4 HNRNPH3 HNRNPK HNRNPLL HOMER3 HOXC12 HOXC8 HOXD8 HPS5 HRH2 HS1BP3 HS6ST3 HSD11B1 HSPA13 HSPA1A HSPA1B HSPA5 HSPB8 HYDIN ICA1 ICAM2 IDH1 IER2 IER5L
IFFO1 IFITM5 IFNAR2 IFNGR2 IFT20 IGF1R IGFBP4 IGSF8 IKZF1 IL10 IL10RA IL12A IL13 IL1B IL1R1 IL1R2 IL34 IL4 IL9R IMP4 IMPA2 ING1 INO80C INPP5D INSIG1
INTS9 IP6K3 IPPK IQCF3 IRAK3 IRF2BP2 IRF4 IRF6 IRF8 IRF9 ISCA2 ISLR2 ITGA2 ITGA5 ITGAL ITGB3 ITGB7 ITM2C ITPR2 ITPRIPL1 ITSN1 JAG2 JAK1 JAML KAT5
KATNAL2 KBTBD7 KCNC1 KCND3 KCNE3 KCNH4 KCNJ15 KCNJ2 KCNMB1 KCNN4 KCTD10 KCTD13 KCTD17 KDM1B KDM3B KDM4B KIF21B KIF6 KLHDC8A KLHL24 KLK10 KLRK1 KMO KMT2B KMT5B
KPNA1 KPTN KRT18 KRT80 LAPTM5 LAT LCMT1 LCT LDLRAD1 LEFTY1 LGALS1 LGALS3 LGI4 LHFPL4 LMF1 LPAR5 LPCAT2 LPIN2 LPO LPXN LRATD2 LRFN2 LRRC25 LRRC49 LRRFIP2
LSM4 LTA LTC4S LTV1 LY6G5C LY6G6F LY75 LYL1 LYZL4 MAEL MAMDC2 MAN1B1 MANBAL MAP2K6 MAP3K14 MAP3K2 MAP3K5 MAP3K6 MAP4K4 MAPK1 MAPK10 MAPK13 MAPK14 MAPK4 MAPK8
MAPKAPK2 MAPKAPK3 MAS1 MAVS MBLAC1 MBNL1 MBOAT4 MCCC2 MCF2L MCFD2 MCM3 MCPH1 MCRS1 MED10 MED13L MED20 MED29 MED8 MELK MEP1A METTL8 MFAP4 MGAT4A MGST2 MICALL2
MIR128-1 MIR128-2 MIR142 MIR143 MIR146B MIR199B MIR203A MIR219A2 MIR486-1 MIR491 MIR802 MIR874 MIRLET7I MITF MIXL1 MLLT1 MLXIPL MLYCD MNAT1 MOB1B MOB3A MOBP MON1B MPHOSPH6 MPHOSPH9
MPO MREG MROH2A MRPL1 MRPL14 MRPL18 MRPL28 MRPL53 MRPS18A MRPS31 MRTFA MSH4 MSRB3 MTF2 MTO1 MTTP MUC13 MXI1 MYH3 MYL4 MYL9 MYLK4 MYO18A MYO18B MYOM1
NAA16 NAAA NAGLU NALF1 NAXD NBL1 NCAM1 NCF2 NCOA4 NDC80 NDUFS2 NEAT1 NEDD4 NEK8 NELFA NEU1 NEURL3 NFASC NFATC1 NFKBIL1 NFYA NFYB NGFR NHLH2 NINJ1
NIPAL3 NMNAT2 NMNAT3 NMUR1 NOCT NOD1 NOMO1 NOTCH4 NOVA2 NPW NQO1 NR1H4 NR1I3 NR2C1 NR3C1 NRGN NSMCE1 NSUN3 NT5C2 NT5C3A NT5DC3 NTN3 NUB1 NUDT16L1 NUDT7
NUPR1 NWD1 OAS3 OASL OBSCN ODF4 OGT OIT3 OLIG3 OPN3 OPTC ORAI1 ORM1 ORMDL3 OTOG OTOP3 OTOS OTUD5 OVOL2 P2RX1 P2RX7 P2RY14 P3H3 P4HA2 PADI1
PAFAH2 PAK2 PAK4 PAK6 PALLD PALM2AKAP2 PAN3 PAQR7 PARL PARP16 PAX2 PAX6 PCDH12 PCDHGC4 PCGF1 PCID2 PCNX2 PDC PDCD1 PDCD1LG2 PDCD4 PDCL3 PDE10A PDE2A PDE4D
PDE8B PDGFB PDGFRB PDGFRL PDSS1 PDYN PDZK1IP1 PEDS1 PEX19 PEX3 PF4 PFN3 PGAM1 PGLS PGP PHACTR2 PHC2 PHETA2 PHF12 PHF20L1 PHF21B PHLDA3 PHLDB3 PI16 PI4KA
PICALM PIGL PIGP PIK3CA PIK3IP1 PIM1 PIP4K2C PIP5K1A PITRM1 PKD2 PKDCC PKIG PKM PKNOX1 PLA1A PLA2G15 PLA2G1B PLA2G2E PLA2G5 PLAC8 PLCB3 PLCB4 PLCD1 PLCG1 PLCXD1
PLEKHA4 PLEKHM3 PLEKHO2 PLG PLIN3 PLK4 PLPBP PLSCR2 PLXNB3 PMEPA1 PML PMP22 PMPCB PNPLA5 PNRC1 POFUT3 POLE POLR2E POLR3GL PON1 POPDC2 POU6F1 PPA2 PPCDC PPIF
PPIL1 PPM1A PPM1G PPP1R12A PPP1R16A PPP1R9B PPP2CB PPP2R5A PPP6R1 PRCP PRDM11 PRDX3 PRELID3B PRICKLE3 PRIM1 PRIMPOL PRKAG3 PRKAR1A PRKRIP1 PRNP PROCR PROKR1 PRR18 PRSS33 PRSS8
PRTG PSMA1 PSMD13 PSMD7 PTGER2 PTGER3 PTGIR PTGS1 PTPN7 PTPRS PTTG1IP PUS7 PUS7L PXYLP1 RAB11B RAB11FIP1 RAB11FIP3 RAB12 RAB17 RAB20 RAB27A RAB38 RAB4A RABAC1 RABEP2
RABEPK RACGAP1 RAD51C RALB RALBP1 RALGAPB RAMP1 RAMP3 RAPGEF3 RARG RASA1 RASAL1 RASGRP2 RASGRP4 RASSF6 RASSF8 RBL2 RBM12 RBM27 RBM43 RBP2 RCOR1 RD3 RDH8 REC8
RETN RETSAT RFC5 RFTN1 RGL2 RGS1 RGS2 RHAG RHCG RHEBL1 RHOG RHOH RICTOR RIPOR1 RIPOR2 RIPOR3 RNF125 RNF130 RNF138 RNF152 RNF166 RNF17 RNF180 RNF19B RNF216
RNFT1 RP9 RPE RPL14 RPP25 RPS27 RPS6KA2 RPS9 RREB1 RRH RRP8 RSBN1L RSPH1 RSPH6A RTBDN RTCA RTKN RTN4RL1 RTN4RL2 RUMY1 RXRA S100A4 S1PR1 S1PR2 S1PR3
SAMD14 SAP130 SAPCD1 SARS2 SASH3 SBF1 SBK2 SCAMP5 SCFD2 SCGB1A1 SCN11A SCN1B SCRIB SCRN2 SCUBE1 SCYL2 SDCCAG8 SEC11A SEC14L2 SEC14L3 SEC16B SEC22C SEMA3F SEMA4D SEMA4F
SEPHS2 SERGEF SERP2 SERPINB12 SERPINB2 SERPIND1 SERPING1 SETD4 SEZ6L SFT2D1 SFXN3 SGCA SGCB SGF29 SGIP1 SGSM1 SH2B1 SH2D3C SH3BGRL3 SH3GLB2 SHANK3 SHE SHKBP1 SHROOM3 SIK3
SIPA1L1 SKIC2 SLA2 SLAMF1 SLC10A5 SLC11A1 SLC12A1 SLC12A3 SLC15A2 SLC16A10 SLC17A2 SLC17A4 SLC18A2 SLC22A3 SLC22A8 SLC23A2 SLC25A5 SLC26A5 SLC26A8 SLC26A9 SLC29A4 SLC2A12 SLC2A6 SLC30A1 SLC30A10
SLC32A1 SLC35B4 SLC35C1 SLC35F3 SLC36A2 SLC37A1 SLC41A3 SLC44A4 SLC45A3 SLC48A1 SLC4A8 SLC6A12 SLC6A18 SLX4 SMAD5 SMC3 SMIM11 SMTNL2 SNAP47 SNHG10 SNORA16A SNORA17A SNORD93 SNRNP25 SNRPC
SNRPD3 SNW1 SNX14 SOAT2 SOCS5 SORCS2 SOST SOX4 SOX5 SP7 SPCS3 SPESP1 SPG21 SPI1 SPNS2 SPRED1 SRCIN1 SREBF2 SREK1IP1 SRM SRRM1 SSBP3 SSH1 SSPOP ST3GAL2
ST7 ST8SIA1 STARD10 STARD6 STARD8 STAT3 STAT4 STAT5A STAT6 STEAP3 STIL STIP1 STK11 STK25 STK40 STRBP STRC STX1A STX1B STX7 SUFU SUGP2 SUMF2 SUSD1 SV2C
SVEP1 SYNC SYNJ2BP SYTL1 TAAR1 TAB1 TAB3 TACC1 TACR3 TAF5L TAF8 TAFA3 TAOK3 TAP2 TARS3 TBC1D1 TBC1D22B TBC1D24 TBC1D30 TBC1D9B TBCB TBCEL TBK1 TBL2 TBP
TBX21 TBXT TCF3 TEX9 TFEB TGFB1 TGFBR3 TGM4 TGM6 THAP12 THSD1 TINAG TINAGL1 TIPE1 TLCD4 TLE3 TLL1 TLL2 TLR9 TMCC2 TMCC3 TMCO1 TMED4 TMEM114 TMEM116
TMEM119 TMEM135 TMEM143 TMEM151B TMEM183A TMEM184A TMEM198 TMEM201 TMEM217 TMEM233 TMEM237 TMEM64 TMEM9 TMOD2 TMPRSS7 TMSB4X TNF TNFRSF1A TNFSF14 TNIP3 TNNI3 TNRC6A TNS1 TOGARAM2 TOMM20L
TOMM22 TOR1AIP2 TOX2 TPCN1 TPM1 TPM4 TPST2 TRAM1 TRAM2 TRAPPC2L TRAPPC5 TRAPPC9 TREM1 TREML1 TREML2 TREML4 TRERF1 TRIM15 TRIM24 TRIM26 TRIM7 TRIP6 TRPC2 TRPC3 TRRAP
TSEN2 TSG101 TSGA10 TSHZ1 TSPAN10 TSPAN2 TSPAN32 TSPAN4 TSPAN5 TSPO2 TSPOAP1 TTC1 TTC9B TTK TUBA1C TUBA4A TUBA8 TUBB4A TUBG2 TWF2 TWSG1 TXNIP TXNRD2 UBA7 UBALD1
UBALD2 UBE3B UBL4B UBOX5 UBTD1 UBTD2 UBXN11 UBXN2A UBXN4 UCN2 UFSP1 UGGT1 UGT1A5 UMODL1 UNC13A UOX UPP1 UQCR10 UQCRC2 URM1 UROS USP21 USP25 USP40 USP48
USP6NL UTP15 VAMP8 VARS1 VASH1 VIT VMAC VOPP1 VPS37B VPS50 VPS52 VWA5B1 WBP2 WDR13 WDR46 WDR93 WDTC1 WFDC12 WIPF2 WIPI2 WNK4 WNT3A WNT6 WSCD2 XAB2
XKR7 XRCC6 YPEL3 ZAP70 ZBTB16 ZBTB3 ZBTB34 ZBTB42 ZCCHC14 ZCCHC4 ZDHHC2 ZDHHC24 ZER1 ZFAND3 ZFP3 ZFP36L2 ZFP64 ZFPM1 ZFYVE19 ZHX2 ZMYND8 ZPBP2 ZRSR2P1 ZYX
